Organism: Mus musculus
Source: miEAA, GO Annotations indirect mature

microRNAs (1):
- mmu-miR-340-5p

microRNA set: water transmembrane transporter activity (GO:0005372)
